Organism: Caenorhabditis elegans
Source: WormBase anatomy annotations

Genes expressed here (45):
- plc-3 (1-phosphatidylinositol 4,5-bisphosphate phosphodiesterase gamma plc-3): WBPaper00032000; WBPaper00036308 | enriched, WBPaper00061340; WBPaper00065841
- unc-47 (Vesicular GABA transporter): WBPaper00050266
- sax-7 (Fibronectin type-III domain-containing protein;Neuroglian): WBPaper00055911
- flp-13 (SPSAVPLIRF-amide): WBPaper00045817; WBPaper00060815 | enriched, WBPaper00061340; WBPaper00061651; WBPaper00065841
- mab-9 (T-box protein 12): WBPaper00031616 | enriched, WBPaper00061340; WBPaper00061651; WBPaper00065841
- gpa-14 (Guanine nucleotide-binding protein alpha-14 subunit): WBPaper00003465 | enriched, WBPaper00065841
- des-2 (Acetylcholine receptor DES-2-like protein;Acetylcholine receptor subunit alpha-type des-2): WBPaper00036308 | enriched, WBPaper00061340; WBPaper00061651; WBPaper00065841
- snf-11 (Transporter): WBPaper00050266 | enriched, WBPaper00061340; WBPaper00065841
- pdf-1 (Pigment dispersing factor homolog pdf-1): WBPaper00060815 | enriched, WBPaper00061340
- mnr-1 (Menorin): WBPaper00056066 | enriched, WBPaper00061651; WBPaper00065841
- C15C8.4 (Alpha-2-macroglobulin RAP C-terminal domain-containing protein): uncertain, WBPaper00060815
- flp-7 (TPMQRSSMVRF-amide 2): WBPaper00024197; WBPaper00050694; WBPaper00060815 | enriched, WBPaper00061651; WBPaper00065841
- gly-18 (GLYcosylation related): WBPaper00005030 | enriched, WBPaper00065841 | uncertain, WBPaper00052967
- acr-5 (Acetylcholine receptor subunit alpha-type acr-5): WBPaper00060815 | enriched, WBPaper00065841
- sra-10 (Serpentine receptor class alpha-10): WBPaper00002314
- ceh-10 (Homeobox protein ceh-10): WBPaper00002186; WBPaper00040315 | enriched, WBPaper00061340
- let-23 (Receptor tyrosine-protein kinase let-23;receptor protein-tyrosine kinase): WBPaper00031030; WBPaper00036308 | enriched, WBPaper00061340; WBPaper00061651; WBPaper00065841
- nlp-14 (Neuropeptide-Like Protein): WBPaper00060480 | enriched, WBPaper00061340; WBPaper00061651; WBPaper00065841
- tba-2 (Tubulin alpha-2 chain): WBPaper00001859
- tmc-1 (Transmembrane channel-like protein 1): WBPaper00046467; WBPaper00061756 | enriched, WBPaper00065841
- nlp-15 (Neuropeptide-Like Protein): WBPaper00060480
- ida-1 (Receptor-type tyrosine-protein phosphatase-like ida-1): WBPaper00013484; WBPaper00004433; WBPaper00006469 | enriched, WBPaper00061340; WBPaper00061651; WBPaper00065841
- lin-41 (Protein lin-41): WBPaper00061922
- deg-3 (Acetylcholine receptor subunit alpha-type deg-3): WBPaper00036308 | enriched, WBPaper00061340; WBPaper00065841
- oig-1 (Immunoglobulin domain-containing protein oig-1): WBPaper00060815 | enriched, WBPaper00065841
- ceh-14 (LIM/homeobox protein ceh-14): WBPaper00003981; WBPaper00042307; WBPaper00060123
- ver-3 (Tyrosine-protein kinase receptor ver-3): WBPaper00005430 | enriched, WBPaper00061340; WBPaper00065841
- sax-3 (Protein sax-3): WBPaper00002997; WBPaper00055911; WBPaper00060815 | enriched, WBPaper00061340
- glr-4 (GLutamate Receptor family (AMPA)): WBPaper00060815 | enriched, WBPaper00065841
- unc-62 (Homeobox protein unc-62): WBPaper00060123 | enriched, WBPaper00061340
- ceh-17 (Homeobox protein ceh-17): WBPaper00004283; WBPaper00060123 | enriched, WBPaper00061340; WBPaper00061651; WBPaper00065841
- hlh-29 (BHLH domain-containing protein): WBPaper00029063
- flp-24 (VPSAGDMMVRF-amide): WBPaper00050011 | enriched, WBPaper00061340; WBPaper00061651; WBPaper00065841
- cnx-1 (Calnexin): WBPaper00054777
- ilys-4 (lysozyme): enriched, WBPaper00061340; WBPaper00061651; WBPaper00065841 | uncertain, WBPaper00049981
- zag-1 (Zinc finger E-box-binding homeobox protein zag-1): WBPaper00060123 | enriched, WBPaper00061340
- exc-7 (RRM domain-containing protein): WBPaper00058767
- nlg-1 (Carboxylesterase type B domain-containing protein;Neuroligin-1): WBPaper00055922
- nmgp-1 (Neuronal Membrane GlycoProtein): WBPaper00062210
- unc-103 (Cyclic nucleotide-binding domain-containing protein;Potassium voltage-gated channel unc-103): WBPaper00005799 | enriched, WBPaper00065841
- vav-1 (Protein vav;Protein vav-1): WBPaper00046036 | enriched, WBPaper00061340; WBPaper00065841
- unc-53 (Adapter protein unc-53;Calponin-homology (CH) domain-containing protein): WBPaper00005353
- flp-14 (KHEYLRF-amide 4): WBPaper00050496 | enriched, WBPaper00061340
- nlp-8 (SFDRMGGTEFGLM): WBPaper00050011 | enriched, WBPaper00061340; WBPaper00061651; WBPaper00065841
- lev-8 (AcetylCholine Receptor): WBPaper00025035

Genes expressed here: WBPaper00060123 (15):
- ceh-100 (Homeobox domain-containing protein)
- ceh-18 (Homeobox protein ceh-18;POU domain protein)
- ceh-20 (Homeobox protein ceh-20)
- ceh-21 (Homeobox protein ceh-21)
- ceh-30 (Homeobox protein ceh-30)
- ceh-38 (Homeobox protein ceh-38;One cut domain family member)
- ceh-39 (Homeobox protein ceh-39)
- ceh-41 (Homeobox domain-containing protein)
- ceh-44 (Homeobox protein cut-like ceh-44)
- ceh-48 (One cut domain family member)
- ceh-58 (Homeobox domain-containing protein)
- ceh-74 (Homeobox domain-containing protein)
- ceh-82 (Homeobox domain-containing protein)
- ceh-88 (Homeobox domain-containing protein)
- zfh-2 (Zinc Finger and Homeobox;Zinc finger homeobox protein 4;Zinc finger protein)

Genes expressed here: enriched, WBPaper00061340; WBPaper00061651; WBPaper00065841 (20):
- ZC449.4 (Ac108)
- nssp-79 (DUF5354 domain-containing protein)
- idpp-10 (Intrinsically Disordered Protein, expressed in Pharynx)
- gur-4 (G protein-coupled receptor)
- ace-3 (Carboxylic ester hydrolase)
- lim-7 (LIM/homeobox protein lim-7)
- nhr-93 (Nuclear Hormone Receptor family)
- pgal-1 (putative peptidyl-alpha-hydroxyglycine alpha-amidating lyase pgal-1)
- nssp-72 (Neuropeptide-Like Protein)
- nlp-67 (Neuropeptide-Like Protein)
- C34B4.3 (G_PROTEIN_RECEP_F1_2 domain-containing protein)
- T19C3.3 (uncharacterized protein)
- K02F2.5 (Conserved secreted protein)
- nlp-78 (Neuropeptide-Like Protein)
- C17H11.1 (G-protein coupled receptors family 1 profile domain-containing protein)
- clc-9 (CLaudin-like in Caenorhabditis)
- nssp-1 (DUF725 domain-containing protein)
- hlh-13 (Helix-loop-helix protein 13)
- egl-21 (Carboxypeptidase E)
- kvs-1 (BTB domain-containing protein)

Genes expressed here: enriched, WBPaper00061340 (197):
abts-1, ace-4, acr-9, acy-1, aex-3, atf-6, atgp-1, B0041.11, ben-1, C01G5.25, C02F5.12, C04A11.1, C06A6.7, C09B8.3, C17H12.12, C17H12.3, C23H5.11, C29H12.6, C34F6.10, C40A11.6, C55C3.8, calf-1, ccdc-149, cdh-9, cfim-2,
cgef-1, chdp-1, clp-4, clr-1, cmd-1, col-68, crtc-1, D1007.15, D1046.18, D2024.1, daz-1, ddr-1, dhs-19, dkf-2, egl-1, eri-6, eva-1, F07A5.4, F09G8.5, F10E7.9, F13E9.11, F14E5.2, F14F9.4, F15G9.1, F20H11.4,
F22B8.7, F32D8.15, F33E2.10, F35H12.6, F36H1.11, F39B2.3, F39H12.3, F41H10.1, F45E12.6, F46G10.2, F49H12.3, F57B7.2, fbxb-36, fbxb-60, flp-28, flp-3, fut-8, gly-12, gogo-1, gpr-158, grd-7, H10D18.1, hda-5, hint-3, his-35,
his-37, his-41, his-61, his-62, hsp-16.41, hum-5, igcm-1, igcm-4, iglr-3, ins-17, jkk-1, K02E10.5, K05F1.6, K07F5.17, K08C7.1, K08E7.6, K09C8.9, K09F5.6, K10C8.4, kcnl-2, kin-32, lfi-1, lgc-11, lgc-56, lin-24,
lis-1, lon-2, lron-3, lsy-22, lurp-1, M176.5, madd-4, magi-1, marc-4, math-1, mec-7, micu-1, mocs-1, msa-1, mtpn-1, nac-3, nep-26, nex-1, nhr-11, nhr-221, nlf-1, nlp-64, npr-44, nrps-1, nrx-1,
nssp-23, nuc-1, par-3, parg-1, parg-2, pde-2, plx-2, ppk-2, ptrn-1, puf-7, R02F2.1, R03G5.6, R07E4.1, R08D7.5, R13H4.5, rab-11.2, rab-3, rabi-1, ric-19, ric-3, rin-1, sad-1, saeg-1, scl-23, ser-6,
sfxn-5, slo-2, snt-1, soap-1, spp-16, srh-216, srm-6, srsy-2, sto-4, sue-1, sul-1, svop-1, T01G1.2, T10B5.4, T14G11.1, T16G1.2, T19E7.6, T25B9.3, tba-1, tbc-18, top-3A, twk-23, ubh-2, ubql-1, ugt-2,
unc-10, unc-104, unc-108, unc-14, unc-24, unc-40, unc-76, wrk-1, Y106G6G.2, Y32H12A.6, Y32H12A.7, Y43B11AL.1, Y46H3A.5, Y51H4A.1, Y51H7C.3, Y57G11C.22, Y58A7A.5, Y64G10A.7, Y73F8A.5, Y97E10C.1, ZK1010.10, ZK287.1

Genes expressed here: enriched, WBPaper00061340; WBPaper00065841 (46):
acr-23, aex-2, C26D10.6, C50D2.6, cdh-4, cla-1, cutl-15, dnj-2, efn-4, egl-26, F32D1.3, F40A3.7, F55C12.4, F57C9.6, flp-27, flp-32, fmi-1, glb-32, glb-33, glb-4, irk-1, jip-1, neto-1, npr-15, npr-17,
npr-7, npr-9, nssp-16, pbo-5, pbo-6, pros-1, ptb-1, rnp-9, sem-4, shk-1, smvt-1, srsx-19, syg-2, ttyh-1, unc-80, W02H3.3, Y42A5A.1, Y50D4A.6, Y54G11A.14, ZC487.1, ztf-11

Genes expressed here: enriched, WBPaper00061340; WBPaper00061651 (16):
C15H9.9, cab-1, F56F10.2, glb-18, lntl-1, mec-12, nrsn-1, pghm-1, R12B2.8, sbt-1, slc-17.1, sup-1, T23F2.5, tbc-16, ubh-1, W02C12.2

Genes expressed here: enriched, WBPaper00061651 (22):
C44B12.6 T19H5.4 Y41C4A.17 C06B3.6 tpan-1 tent-5 nssp-15 egl-3 flp-16 F29B9.5 tmem-184 F07H5.3 Y17D7B.4 cpg-9 ZK131.11 bkip-1 egl-30 Y43F8B.2 gst-24 flp-5 F43C9.2 hot-7

Genes expressed here: enriched, WBPaper00061651; WBPaper00065841 (11):
- F58H10.1 (Neuropeptide-Like Protein)
- K03A1.4 (EF-hand domain-containing protein)
- nssp-77 (Neuropeptide-Like Protein)
- mihp-2 (Neuropeptide CCHamide-1)
- linc-5 (ncRNA)
- Y37F4.1 (BAR domain-containing protein)
- T22F7.4 (DUF19 domain-containing protein)
- C35C5.10 (Transmembrane protein 164)
- zipt-2.4 (Zinc transporter ZIP3)
- C54D10.5 (G-protein coupled receptors family 1 profile domain-containing protein)
- nlp-53 (Neuropeptide-Like Protein)

Genes expressed here: enriched, WBPaper00065841 (271):
acc-3, acl-11, acox-1.5, acr-20, acr-24, AH9.6, akap-1, anoh-1, aprt-1, apt-9, arrd-10, arrd-16, arrd-6, B0035.3, B0198.2, B0563.7, bam-2, bra-1, btb-12, C05D12.7, C05D9.7, C05G5.1, C07A4.2, C07F11.2, C08E3.15,
C09G5.13, C13E3.1, C14A11.5, C14H10.3, C18D1.2, C30F2.5, C49A9.4, C50B8.5, C50E3.5, C50E3.6, C50F2.4, C54C6.7, C54E4.1, cah-2, calm-1, capa-1, ceh-23, cest-16, cht-6, cpd-2, cpg-7, cpna-4, cua-1, cutl-26, ddr-2,
del-1, del-2, dhc-3, dmsr-3, dop-1, dop-4, droe-4, droe-8, dzpr-1, E02A10.3, eat-4, egl-2, egl-23, egl-36, egl-38, egl-43, enu-3.1, F10D7.4, F13E6.2, F19C6.3, F22B5.4, F26H11.4, F27B3.6, F34D10.4, F35C8.9,
F36G3.2, F38G1.3, F43E2.6, F44F4.15, F46A8.1, F46A8.11, F47F2.3, F52H2.3, F53C3.4, F53C3.6, F53F4.1, F53F8.6, F55F8.8, F56F11.1, F58H1.7, F59A6.2, F59B8.1, F59F4.3, F59F5.5, fbxb-74, fbxc-41, fkh-8, flp-18, frpr-7, gar-2,
gbb-1, gem-4, gfrl-1, glb-17, glb-3, glb-8, glr-5, gly-1, gmps-1, gnrr-2, gnrr-6, gnrr-7, gpa-6, grdn-1, H03E18.2, his-70, hot-4, hpo-30, hst-3.2, idpa-3, igcm-2, inx-18, inx-19, irld-65, itm-2,
K06B9.6, K07C11.7, K07E1.1, K09E4.4, kal-1, kcc-3, kcnl-4, kin-31, klp-20, klp-4, kqt-1, lgc-40, lgc-53, linc-82, lron-5, M01E11.1, M142.3, M28.2, marc-5, mgl-2, msh-5, nep-18, nep-2, nhr-6, nlp-101,
nlp-58, nlp-59, nlp-68, nlp-79, nmat-1, nob-1, npr-13, npr-18, npr-20, npr-26, npr-28, npr-39, npr-45, nssp-13, nssp-29, nssp-40, nssp-47, nssp-51, nssp-8, oac-59, ocr-2, pdfr-1, pept-3, pgp-5, plr-1,
pmr-1, ptr-25, ptrg-1, qui-1, R05G9.5, R07A4.3, R10E11.5, rab-6.2, rabr-2, rgs-4, scd-2, sdz-26, sel-15, shw-1, shw-3, slc-17.4, snt-2, snt-6, spp-24, sqr-1, sra-11, sra-12, sra-34, srb-16, srd-32,
srh-3, srh-72, srlf-15, srr-10, srr-6, srw-82, srw-91, srx-38, sul-2, sul-3, syx-3, T01G6.1, T01G6.10, T05D4.2, T05H4.3, T12E12.6, T20B5.2, T22F7.1, T24D5.2, T26E3.11, T26E3.6, T27A10.2, T28F3.5, talp-3, ten-1,
tiam-1, tmie-1, twk-29, twk-49, twk-8, ubc-17, unc-129, unc-3, unc-58, unc-6, unc-77, vab-7, W02B8.1, W09C3.8, W10C4.1, wrt-6, Y116F11A.6, Y18H1A.18, Y34B4A.10, Y34B4A.4, Y37E11AL.1, Y40B10A.9, Y43F4A.4, Y45F3A.1, Y49G5A.1,
Y51H7BR.4, Y52B11A.4, Y53F4B.27, Y62H9A.14, Y72A10A.1, Y73B6BL.270, Y75B8A.33, Y75B8A.44, Y77E11A.16, ZC196.9, ZC581.9, zig-3, zig-4, zip-5, ZK180.6, ZK262.19, ZK262.4, ZK54.3, ZK813.4, zmp-6, znf-474

Structure: ALA
Neuron class of one neuron, sends processes laterally and along dorsal cord.
Identifier: WBbt:0003955
Parent terms: is a head neuron; is a embryonic cell; part of dorsal ganglion
